Ehrlich tumor carcinoma
Homo sapiens, Alliance of Genome Resources disease annotations

A transplantable, poorly differentiated malignant tumor which appeared originally as a spontaneous breast carcinoma in a mouse. It grows in both solid and ascitic forms.

Identifier: DOID:5050
Synonyms: Ehrlich's tumor; Ehrlich's tumour; Ehrlich Ascites Tumor; Ehrlich tumour carcinoma
Parent terms: is a carcinoma; is a breast carcinoma; is a Experimental Neoplasms
Evidence codes: IEA electronic annotation

Associated genes (2):
- CD40LG (CD40 ligand): implicated via orthology, IEA based on Cd40lg (Rno)
- CD40 (CD40 molecule): implicated via orthology, IEA based on Cd40 (Rno)
